microRNA set: signal transduction by p53 class mediator (GO:0072331)
Species: Mus musculus
Database: miEAA, GO Annotations indirect mature

microRNAs (1):
mmu-miR-138-5p
